Organism: Homo sapiens
Source: miEAA, NPInter mature

microRNAs (12):
- hsa-miR-106a-3p
- hsa-miR-106b-3p
- hsa-miR-1224-3p
- hsa-miR-140-3p
- hsa-miR-20b-3p
- hsa-miR-409-5p
- hsa-miR-452-3p
- hsa-miR-4676-3p
- hsa-miR-519d-3p
- hsa-miR-526b-3p
- hsa-miR-758-3p
- hsa-miR-93-3p

microRNA set: NONHSAG011645
